# PMC9038539-DataSheet1.docx-0-E2F1 E2F1

Organism: Homo sapiens
Source: Enrichr library Rummagene transcription factors
Set type: gene sets mined from supplementary tables of open-access papers
Resource: https://rummagene.com/

Genes (37):
- E2F2 (E2F transcription factor 2)
- E2F4 (E2F transcription factor 4)
- E2F6 (E2F transcription factor 6)
- EGFR (epidermal growth factor receptor)
- EP300 (EP300 lysine acetyltransferase)
- ERBB2 (erb-b2 receptor tyrosine kinase 2)
- ERCC1 (ERCC excision repair 1, endonuclease non-catalytic subunit)
- ERCC2 (ERCC excision repair 2, TFIIH core complex helicase subunit)
- ERCC3 (ERCC excision repair 3, TFIIH core complex helicase subunit)
- ERCC4 (ERCC excision repair 4, endonuclease catalytic subunit)
- ERCC5 (ERCC excision repair 5, endonuclease)
- ERCC6 (ERCC excision repair 6, chromatin remodeling factor)
- ERCC8 (ERCC excision repair 8, CSA ubiquitin ligase complex subunit)
- ESR1 (estrogen receptor 1)
- ETS1 (ETS proto-oncogene 1, transcription factor)
- EXO1 (exonuclease 1)
- FANCA (FA complementation group A)
- FANCC (FA complementation group C)
- FANCE (FA complementation group E)
- POLE3 (DNA polymerase epsilon 3, accessory subunit)
- POLG (DNA polymerase gamma, catalytic subunit)
- POLG2 (DNA polymerase gamma 2, accessory subunit)
- POLH (DNA polymerase eta)
- POLI (DNA polymerase iota)
- POLL (DNA polymerase lambda)
- POLM (DNA polymerase mu)
- POLQ (DNA polymerase theta)
- POT1 (protection of telomeres 1)
- PPM1D (protein phosphatase, Mg2+/Mn2+ dependent 1D)
- PPP1CA (protein phosphatase 1 catalytic subunit alpha)
- PPP2R2A (protein phosphatase 2 regulatory subunit Balpha)
- PPP2R5A (protein phosphatase 2 regulatory subunit B'alpha)
- PPP2R5B (protein phosphatase 2 regulatory subunit B'beta)
- PPP2R5C (protein phosphatase 2 regulatory subunit B'gamma)
- WDR48 (WD repeat domain 48)
- WEE1 (WEE1 G2 checkpoint kinase)
- WRN (WRN RecQ like helicase)

Study: PMC9038539
